# alkylglycerone-phosphate synthase activity

Organism: Caenorhabditis elegans
Source: Gene Ontology annotations
Aspect: molecular function
Evidence codes: IBA biological aspect of ancestor; IEA electronic annotation; ISS sequence or structural similarity

Catalysis of the reaction: 1-acyl-glycerone 3-phosphate + a long-chain alcohol = 1-alkyl-glycerone 3-phosphate + a long-chain acid anion.

Genes annotated directly (1):
- ads-1 (Alkyldihydroxyacetonephosphate synthase): enables, IEA; ISS; IBA

Identifier: GO:0008609
Parent terms: is a transferase activity, transferring alkyl or aryl (other than methyl) groups
